Relations of Homo sapiens DHX29 in curated interaction databases, through Pathway Commons

DHX29 interacts with APEX1 (BioGRID) [PMID 28986522]; BCAR1 (IntAct) [PMID 28007913]; BIRC3 (BioGRID) [PMID 30948266]; BMI1 (IntAct/BioGRID) [PMID 34316702]; CAPRIN1 (BioGRID) [PMID 29395067]; CAPZB (BioGRID) [PMID 35271311]; CCNF (BioGRID) [PMID 36114006]; CDH1 (BioGRID) [PMID 25468996]; CDX1 (IntAct/BioGRID) [PMID 28514442, 33961781]; CENPT (IntAct/BioGRID) [PMID 16169070]; CFTR (IntAct) [PMID 36012204]; CHUK (BioGRID) [PMID 22939629]; CKAP5 (BioGRID) [PMID 26344197]; COPS5 (IntAct/BioGRID) [PMID 21145461]; DCTN1 (BioGRID) [PMID 34079125]; DNAJC17 (BioGRID) [PMID 26344197]; DNAJC2 (BioGRID) [PMID 33957083]; EDF1 (BioGRID) [PMID 26344197]; EIF3B (BioGRID) [PMID 35271311]; EIF3H (BioGRID) [PMID 32269044]; ESR1 (IntAct/BioGRID) [PMID 31527615]; FBL (BioGRID) [PMID 34079125]; FOXM1 (BioGRID) [PMID 22939629]; FTL (BioGRID) [PMID 33961781]; FZR1 (BioGRID) [PMID 33306668].
DHX29 interacts with G3BP2 (BioGRID) [PMID 35271311]; GBF1 (BioGRID) [PMID 31519766]; GSPT1 (BioGRID) [PMID 35271311]; HAUS7 (BioGRID) [PMID 22939629]; HNRNPU (IntAct/BioGRID) [PMID 26496610]; HSPA1A (BioGRID) [PMID 32687490]; HSPA1B (BioGRID) [PMID 32687490]; HSPA7 (BioGRID) [PMID 32687490]; HSPA8 (BioGRID) [PMID 32687490]; IFI16 (BioGRID) [PMID 25693804]; IFIT2 (BioGRID) [PMID 22939629]; JUN (IntAct) [PMID 25609649]; LARP7 (BioGRID) [PMID 29845934]; LRRC59 (BioGRID) [PMID 32788342]; LRRK2 (IntAct) [PMID 31046837]; MAB21L2 (IntAct/BioGRID) [PMID 30833792]; MAPT (BioGRID) [PMID 36634849]; METAP2 (BioGRID) [PMID 35271311]; MST1R (IntAct/BioGRID) [PMID 35384245]; MTHFD2 (BioGRID) [PMID 22939629]; MYC (BioGRID) [PMID 29467282, 35013218]; NAA40 (BioGRID) [PMID 33916271]; NAPA (BioGRID) [PMID 22939629]; NCBP1 (IntAct) [PMID 32960270]; NCBP3 (IntAct) [PMID 32960270].
DHX29 interacts with NFX1 (BioGRID) [PMID 31059266]; NPM1 (IntAct/BioGRID) [PMID 26496610, 35271311]; NTRK1 (BioGRID) [PMID 25921289]; OBSL1 (BioGRID) [PMID 31343991]; OPTN (BioGRID) [PMID 31723608]; OTUD6B (BioGRID) [PMID 36059274]; PABPC5 (BioGRID) [PMID 33961781]; PAPOLG (BioGRID) [PMID 22939629]; PISD (IntAct/BioGRID) [PMID 16169070]; PLEKHA4 (BioGRID) [PMID 31091453]; POGLUT1 (BioGRID) [PMID 22939629]; POU5F1 (BioGRID) [PMID 26687479]; PRC1 (BioGRID) [PMID 31586073]; PRKN (BioGRID) [PMID 35256949]; PSPC1 (BioGRID) [PMID 35271311]; PTPN6 (BioGRID) [PMID 28675297]; RAF1 (IntAct) [PMID 37045861]; RARA (BioGRID) [PMID 26496610, 35271311]; RBMS2 (BioGRID) [PMID 33961781]; RECQL5 (BioGRID) [PMID 22939629, 26344197]; RICTOR (BioGRID) [PMID 35973513]; RPL10 (IntAct/BioGRID) [PMID 26496610]; RPL7L1 (BioGRID) [PMID 33961781]; RPS10 (BioGRID) [PMID 35831314]; RPS11 (BioGRID) [PMID 35271311].
DHX29 interacts with RPS16 (BioGRID) [PMID 35271311]; RPS27 (BioGRID) [PMID 35831314]; RPS9 (IntAct/BioGRID) [PMID 30021884]; SIRT6 (BioGRID) [PMID 34244565]; SLFN11 (BioGRID) [PMID 33536335]; SNCA (BioGRID) [PMID 36634849]; SNRNP70 (BioGRID) [PMID 29802200]; SOCS1 (IntAct/BioGRID) [PMID 31980649]; SRP9 (BioGRID) [PMID 35271311]; STAU1 (BioGRID) [PMID 29395067, 36232890]; TBC1D17 (IntAct) [PMID 16169070]; TIPARP (BioGRID) [PMID 35439318]; TRIM28 (BioGRID) [PMID 29955894]; TRIM67 (BioGRID) [PMID 36215168]; UBQLN1 (BioGRID) [PMID 33277362]; VAMP5 (IntAct/BioGRID) [PMID 30833792]; WWP2 (BioGRID) [PMID 31048545]; ZRANB1 (BioGRID) [PMID 35944360].